Organism: Homo sapiens
Source: GenCC gene-disease validity submissions

Genes (1):
- DYNC2I1 (dynein 2 intermediate chain 1): definitive (autosomal recessive, ClinGen) PMID:23910462 PMID:26874042; strong (autosomal recessive, Labcorp Genetics (formerly Invitae)) PMID:9068549 PMID:23910462; strong (autosomal recessive, Laboratory for Molecular Medicine); definitive (autosomal recessive, G2P) PMID:23910462; 1 more

Disease: short-rib thoracic dysplasia 8 with or without polydactyly
Identifier: MONDO:0014214
